Organism: Canis lupus familiaris
Source: Gene Ontology annotations
Aspect: biological process
Evidence codes: IBA biological aspect of ancestor; IEA electronic annotation

Genes annotated directly (1):
- EFL1 (elongation factor like GTPase 1): involved in, IBA; IEA

Genes annotated directly: involved in, IEA (5):
C1QBP, EIF6, LOC119864225, SBDS, ZNF574

Further genes annotated to more specific terms (3):
- ABT1 (activator of basal transcription 1)
- PRKDC (protein kinase, DNA-activated, catalytic subunit)
- XRCC5 (X-ray repair cross complementing 5)

GO term: cytosolic ribosome assembly
The aggregation, arrangement and bonding together of the large and small ribosomal subunits into a functional cytosolic ribosome. Distinct stages of this process take place first in the nucleolus, then in the nucleus and finally in the cytosol.
Identifier: GO:0042256
Synonyms: mature ribosome assembly
Parent terms: is a ribosome assembly
Child terms with annotated genes: cytosolic small ribosomal subunit assembly (3)
